Organism: Mus musculus
Source: Gene Ontology annotations
Aspect: biological process
Evidence codes: IEA electronic annotation

Genes annotated directly (3):
- Cat (catalase): involved in, IEA
- Drd2 (dopamine receptor D2): involved in, IEA
- Il10 (interleukin 10): involved in, IEA

Further genes annotated to more specific terms (10):
Dag1, Dmd, Myog, Pik3ca, Actn3, Hdac4, Trim63, Fbxo32, Scn5a, Casq1

GO term: response to inactivity
Any process that results in a change in state or activity of a cell or an organism (in terms of movement, secretion, enzyme production, gene expression, etc.) as a result of an inactivity stimulus.
Identifier: GO:0014854
Parent terms: is a response to stimulus
Child terms with annotated genes: response to muscle inactivity (10)
